Organism: Rattus norvegicus
Source: Alliance of Genome Resources disease annotations
Evidence codes: IEA electronic annotation

Associated genes (1):
- Ret (ret proto-oncogene): implicated via orthology, IEA based on RET (Hsa), Ret (Dme)

Further genes annotated to more specific terms (1):
Prlr

Disease: multiple endocrine neoplasia type 2A
A multiple endocrine neoplasia characterized by medullary carcinoma of the thyroid, pheochromocytoma, hyperparathyroidism, and occasionally cutaneous lichen amyloidosis.
Identifier: DOID:0050430
Synonyms: FMTC AND UNCLASSIFIED; MEA 2A; MEA IIa; MEN 2a; MEN2a; MEN 2A syndrome
Parent terms: is a autosomal dominant disease; is a multiple endocrine neoplasia
Child terms with annotated genes: familial medullary thyroid carcinoma (2)
